KEGG_BUTANOATE_METABOLISM
Homo sapiens, MSigDB 2026.2.Hs, KEGG legacy pathways

Butanoate metabolism

Exact source: hsa00650

Members (34):
ALDH7A1, ALDH3A2, HMGCL, ACSM3, ABAT, PDHA2, HADHA, ALDH2, ACSM1, GAD1, ALDH9A1, ALDH5A1, ACSM4, HMGCS1, HMGCS2, AKR1B10, AACS, EHHADH, OXCT2, ECHS1, ACAT1, L2HGDH, PDHA1, PDHB, ACAT2,
ALDH1B1, GAD2, BDH1, BDH2, ACSM2A, ACSM5, ACADS, OXCT1, HADH
